# examination

Organism: Homo sapiens
Source: Harmonizome dataset GeneRIF Biological Term Annotations
Set type: biological term
Association: gene-biological term associations from literature-supported statements describing functions of genes
Measurement: association by literature curation

Genes (213):
HRH2, MYP3, AQP9, MAPKAPK2, RNASEH2C, PGRMC2, TNFRSF13C, TRAF2, TERT, ITGAM, NDP, VIM, MBNL1, MMUT, AVPR2, TP53, JAK2, EGFR, GNA12, DICER1, LZTFL1, PSEN1, WDR81, IL1B, MAPK1,
PRKN, WIF1, RAB5A, PLEKHO1, FOXO3, H2AX, ESR2, MYC, MECP2, VKORC1, KRAS, GNA13, TBP, PGR, ERN1, COMT, FASLG, KLF6, SFTPB, PSENEN, TNFSF11, ENDOG, TLR4, CCR3, LAT,
GABRR1, MMAB, SUMO1, ANXA9, GHRHR, ERBB2, MTBP, COL8A2, NKX2-1, ARRB1, TFAP2A, AVPR1A, GBA1, EWSR1, GJA1, HSD17B1, IL19, TXN, NRG2, EDNRB, NGB, HPGD, NANOG, TTBK2, FOXP3,
TRPC1, RHO, SPN, SFTPA1, APOE, PRNP, S100A8, CTSB, TGFB1, LYVE1, GSTP1, LEP, PEMT, IFNL3, POT1, SYP, CYP3A4, POMC, HIF1A, CHRNE, LRRK2, HLA-C, OLR1, MXD1, APP,
CYBA, MAPT, VTN, DCLK1, B2M, TERC, PNLIP, TRPC6, SLC4A1, MAOA, SLC1A5, SSTR2, PON1, CXCR4, MMAA, MIR96, DPYD, TF, PTGS2, CYP1A1, ARRB2, DBT, IDH1, IL15, MAOB,
APOA5, HBEGF, WT1, HTR2A, HBB, MED1, CDC25A, QSOX1, CDX2, LAMP2, TRIM37, PDGFRA, ELN, TNFRSF11B, CDH1, APOBEC3A, NAT2, SLC6A4, CNNM4, BMI1, MIR125A, DPP4, RNASEH2B, SOD1, AMACR,
IGF1, IL24, HTR1B, HMGA1, CYLD, TAP2, ATXN3, APC, PSMD10, WNT4, KCNA5, TAP1, PARP1, GRN, SNCA, LTB4R, CTNNB1, ADRB2, CDKN1B, CSE1L, HSF1, NF1, LBR, IL6, GRB2,
SLC28A3, TUBA1A, KIT, CHGA, HNRNPK, HRAS, IL20, PEX12, NPPA, ERCC1, GPX4, ITGB2, SRD5A1, NOS3, FMR1, CXCL12, LIG4, MAPK3, SERPINA1, ABHD12, FGFR3, ATP7B, APRT, CHIT1, CYP2C9,
NDRG1, HLA-B, TTN, FBN1, ERCC4, SLC39A12, BCL2, DCC, SNAP23, TRPV4, TARDBP, MIR182, KLK3
